Gene list: psca
Organism: Homo sapiens
Source: Harmonizome dataset GeneRIF Biological Term Annotations
Set type: biological term
Association: gene-biological term associations from literature-supported statements describing functions of genes
Measurement: association by literature curation
prostate stem cell antigen. This gene encodes a glycosylphosphatidylinositol-anchored cell membrane glycoprotein. In addition to being highly expressed in the prostate it is also expressed in the bladder, placenta, colon, kidney, and stomach. This gene is up-regulated in a large proportion of prostate cancers and is also detected in cancers of the bladder and pancreas. This gene includes a polymorphism that results in an upstream start codon in some individuals; this polymorphism is thought to be associated with a risk for certain gastric and bladder cancers. Alternative splicing results in multiple transcript variants. [provided by RefSeq, Feb 2010] (NCBI Entrez Gene Database, 8000)

Genes (16):
YY1, IL10, FOLH1, ITGAV, KLK3, CLDN4, NTSR1, PSCA, HK2, TBX2, PIWIL1, MUC1, NOC3L, MTRR, POU5F1, PCA3
